# spermatogenic failure 34

Organism: Rattus norvegicus
Source: Alliance of Genome Resources disease annotations
Evidence codes: IEA electronic annotation

A spermatogenic failure characterized by multiple morphologic abnormalities of the flagella, resulting in immotile spermatozoa and infertility that has material basis in homozygous or compound heterozygous mutation in the FSIP2 gene on chromosome 2q32.1.

Associated genes (1):
- Fsip2 (fibrous sheath-interacting protein 2): implicated via orthology, IEA based on FSIP2 (Hsa)

Identifier: DOID:0111911
Synonyms: SPGF34
Parent terms: is a autosomal recessive disease; is a spermatogenic failure
